Gene set: vitamin transport
Species: Homo sapiens
Database: Harmonizome dataset GO Biological Process Annotations 2015
Description: The directed movement of vitamins into, out of or within a cell, or between cells, by means of some agent such as a transporter or pore. A vitamin is one of a number of unrelated organic substances that occur in many foods in small amounts and that are necessary in trace amounts for the normal metabolic functioning of the body. (Gene Ontology, GO_0051180)
Link: http://amigo.geneontology.org/amigo/term/GO:0051180
Set type: biological process

Genes (30):
FOLR1, AMN, SLC35F3, PDPN, SLC2A1, SLC5A6, FOLR2, APOA1, SLC52A1, STRA6, CUBN, AFM, TSPAN1, SLC52A2, SLC19A1, CBLIF, SLC19A2, SLC52A3, TTPA, SLC23A2, SCARB1, SLC25A32, FOLR3, SLC2A2, GC,
SLC23A1, SLC19A3, TCN2, SLC46A1, TCN1
